# atrioventricular node cell fate commitment

Organism: Homo sapiens
Source: Gene Ontology annotations
Aspect: biological process
Evidence codes: IEA electronic annotation; ISS sequence or structural similarity

The commitment of cells to atrioventricular (AV) node cell fates and their capacity to differentiate into AV node cells.

Genes annotated directly (1):
- TBX5 (T-box transcription factor 5): involved in, ISS; IEA

Identifier: GO:0060929
Synonyms: AV node cell fate commitment
Parent terms: is a cardiac pacemaker cell fate commitment; part of atrioventricular node cell differentiation
